PMC11236317-aging-16-205930-s001.pdf-1-MEF2C_MEF2C
Homo sapiens, Harmonizome dataset Rummagene Transcription Factor Associations 2026

Study: PMC11236317
Set type: transcription factor
Association: gene-transcription factor associations from automated text-mining of biomedical literature
Measurement: association by text-mining

Genes (50):
- CTNNB1 (catenin beta 1)
- TRIM28 (tripartite motif containing 28)
- UBA52 (ubiquitin A-52 residue ribosomal protein fusion product 1)
- PSMD2 (proteasome 26S subunit ubiquitin receptor, non-ATPase 2)
- PSEN1 (presenilin 1)
- HNRNPH2 (heterogeneous nuclear ribonucleoprotein H2)
- NPY5R (neuropeptide Y receptor Y5)
- IGFBP1 (insulin like growth factor binding protein 1)
- CPT1A (carnitine palmitoyltransferase 1A)
- PSMD11 (proteasome 26S subunit, non-ATPase 11)
- FLNA (filamin A)
- PSMD1 (proteasome 26S subunit, non-ATPase 1)
- G6PD (glucose-6-phosphate dehydrogenase)
- EDN1 (endothelin 1)
- CAMK2G (calcium/calmodulin dependent protein kinase II gamma)
- CACUL1 (CDK2 associated cullin domain 1)
- FBXL15 (F-box and leucine rich repeat protein 15)
- EIF2AK3 (eukaryotic translation initiation factor 2 alpha kinase 3)
- NTS (neurotensin)
- PSMC6 (proteasome 26S subunit, ATPase 6)
- CD36 (CD36 molecule (CD36 blood group))
- RPS6 (ribosomal protein S6)
- PSMC5 (proteasome 26S subunit, ATPase 5)
- PSMD3 (proteasome 26S subunit, non-ATPase 3)
- UBC (ubiquitin C)
- DCAF11 (DDB1 and CUL4 associated factor 11)
- PPARD (peroxisome proliferator activated receptor delta)
- SENP1 (SUMO specific peptidase 1)
- RPSA (ribosomal protein SA)
- SUMO1 (small ubiquitin like modifier 1)
- CCT8 (chaperonin containing TCP1 subunit 8)
- CCK (cholecystokinin)
- HNRNPA3 (heterogeneous nuclear ribonucleoprotein A3)
- GHRHR (growth hormone releasing hormone receptor)
- HNRNPA1 (heterogeneous nuclear ribonucleoprotein A1)
- PIWIL1 (piwi like RNA-mediated gene silencing 1)
- CPNE8 (copine 8)
- PPP2R1A (protein phosphatase 2 scaffold subunit Aalpha)
- CSNK1G2 (casein kinase 1 gamma 2)
- PSMC3 (proteasome 26S subunit, ATPase 3)
- HERC2 (HECT and RLD domain containing E3 ubiquitin protein ligase 2)
- PRKG2 (protein kinase cGMP-dependent 2)
- MCM3 (minichromosome maintenance complex component 3)
- EEF2 (eukaryotic translation elongation factor 2)
- CHEK1 (checkpoint kinase 1)
- CKAP4 (cytoskeleton associated protein 4)
- CCT2 (chaperonin containing TCP1 subunit 2)
- EGR3 (early growth response 3)
- DDX5 (DEAD-box helicase 5)
- ADCY10 (adenylate cyclase 10)
